Bunolagus monticularis: curated Gene Ontology annotations
Source: UniProt-GOA
Evidence codes: ISS sequence or structural similarity

mitochondrial inner membrane (cellular component, GO:0005743)
- MT-CYB (Cytochrome b): located in, ISS
